Organism: Dictyostelium discoideum
Source: Gene Ontology annotations
Aspect: molecular function
Evidence codes: IBA biological aspect of ancestor; IEA electronic annotation; ISS sequence or structural similarity

Genes annotated directly (1):
- pcmA (hypothetical protein): enables, IEA; ISS; IBA

GO term: protein-L-isoaspartate (D-aspartate) O-methyltransferase activity
Catalysis of the reaction: S-adenosyl-L-methionine + protein L-beta-aspartate = S-adenosyl-L-homocysteine + protein L-beta-aspartate methyl ester.
Identifier: GO:0004719
Parent terms: is a S-adenosylmethionine-dependent methyltransferase activity; is a protein carboxyl O-methyltransferase activity
